Organism: Xenopus tropicalis
Source: Gene Ontology annotations
Aspect: biological process
Evidence codes: IBA biological aspect of ancestor; IEA electronic annotation

Genes annotated directly (3):
- bcap29 (B cell receptor-associated protein 29): acts upstream of or within, IEA | involved in, IBA
- sec16b (SEC16 homolog B, endoplasmic reticulum export factor): involved in, IBA
- bcap31 (B cell receptor associated protein 31): acts upstream of or within, IEA | involved in, IBA

GO term: obsolete protein localization to endoplasmic reticulum exit site
OBSOLETE. A process in which a protein is transported to, or maintained in, a location at an endoplasmic reticulum exit site.
Identifier: GO:0070973
